microRNA set: negative regulation of translational initiation
Species: Homo sapiens
Database: miEAA, miRPathDB GO Biological process mature

microRNAs (3):
- hsa-miR-21-5p
- hsa-miR-221-3p
- hsa-miR-944
